# BIOCARTA_ASBCELL_PATHWAY

Organism: Homo sapiens
Source: MSigDB C2, Enrichment Map gene sets

Genes (11):
CD40 CD40LG CD80 FASLG HLA-DRB1 HLA-DRB3 HLA-DRB4 HLA-DRB5 IL10 IL2 IL4
